# PMC5550424-41467 2017 212 MOESM4 ESM.xlsx-Hematlas-Genesets-ZNF43 ZNF43

Organism: Homo sapiens
Source: Enrichr library Rummagene transcription factors
Set type: gene sets mined from supplementary tables of open-access papers
Resource: https://rummagene.com/

Genes (133):
- ACOX3 (acyl-CoA oxidase 3, pristanoyl)
- ADAM23 (ADAM metallopeptidase domain 23)
- ANXA1 (annexin A1)
- ARFGEF1 (ARF guanine nucleotide exchange factor 1)
- ATN1 (atrophin 1)
- ATP5F1C (ATP synthase F1 subunit gamma)
- ATP6V0A4 (ATPase H+ transporting V0 subunit a4)
- AVPR1A (arginine vasopressin receptor 1A)
- BCAS1 (brain enriched myelin associated protein 1)
- BEND2 (BEN domain containing 2)
- BEX1 (brain expressed X-linked 1)
- BEX2 (brain expressed X-linked 2)
- C2CD2 (C2 calcium dependent domain containing 2)
- CASD1 (CAS1 domain sialic acid O acetyltransferase 1)
- CCL15 (C-C motif chemokine ligand 15)
- CCL23 (C-C motif chemokine ligand 23)
- CD33 (CD33 molecule)
- CD40 (CD40 molecule)
- CD52 (CD52 molecule)
- CD79A (CD79a molecule)
- CES4A (carboxylesterase 4A)
- CHD7 (chromodomain helicase DNA binding protein 7)
- CLDN6 (claudin 6)
- CLIC6 (CLIC family member 6)
- CNTFR (ciliary neurotrophic factor receptor)
- CORO1A (coronin 1A)
- CPXM1 (carboxypeptidase X, M14 family member 1)
- CRISPLD2 (cysteine rich secretory protein LCCL domain containing 2)
- CXCR5 (C-X-C motif chemokine receptor 5)
- DAAM1 (dishevelled associated activator of morphogenesis 1)
- DALRD3 (DALR anticodon binding domain containing 3)
- DDX39A (DExD-box helicase 39A)
- DIPK2A (divergent protein kinase domain 2A)
- DNAJB9 (DnaJ heat shock protein family (Hsp40) member B9)
- DNAJC6 (DnaJ heat shock protein family (Hsp40) member C6)
- DOCK1 (dedicator of cytokinesis 1)
- DPYSL2 (dihydropyrimidinase like 2)
- DSG2 (desmoglein 2)
- ESAM (endothelial cell adhesion molecule)
- EVL (Enah/Vasp-like)
- FGL2 (fibrinogen like 2)
- FHL1 (four and a half LIM domains 1)
- GAS2L3 (growth arrest specific 2 like 3)
- GATA3 (GATA binding protein 3)
- GFRA1 (GDNF family receptor alpha 1)
- GNAI1 (G protein subunit alpha i1)
- GNG12 (G protein subunit gamma 12)
- GPM6B (glycoprotein M6B)
- GPR83 (G protein-coupled receptor 83)
- GRHL2 (grainyhead like transcription factor 2)
- GSPT1 (G1 to S phase transition 1)
- HAUS8 (HAUS augmin like complex subunit 8)
- HLA-DQB1 (major histocompatibility complex, class II, DQ beta 1)
- HLA-DQB2 (major histocompatibility complex, class II, DQ beta 2)
- HLF (HLF transcription factor, PAR bZIP family member)
- HOXA10 (homeobox A10)
- HPGDS (hematopoietic prostaglandin D synthase)
- HSPA14 (heat shock protein family A (Hsp70) member 14)
- HYOU1 (hypoxia up-regulated 1)
- IL10RA (interleukin 10 receptor subunit alpha)
- INTS11 (integrator complex subunit 11)
- ITGA9 (integrin subunit alpha 9)
- KCNH2 (potassium voltage-gated channel subfamily H member 2)
- KCNK5 (potassium two pore domain channel subfamily K member 5)
- KIF16B (kinesin family member 16B)
- KIF20B (kinesin family member 20B)
- KIR2DL1 (killer cell immunoglobulin like receptor, two Ig domains and long cytoplasmic tail 1)
- KIR2DL2 (killer cell immunoglobulin like receptor, two Ig domains and long cytoplasmic tail 2)
- KIR2DL3 (killer cell immunoglobulin like receptor, two Ig domains and long cytoplasmic tail 3)
- KIR2DL4 (killer cell immunoglobulin like receptor, two Ig domains and long cytoplasmic tail 4)
- KIR2DL5A (killer cell immunoglobulin like receptor, two Ig domains and long cytoplasmic tail 5A)
- KIR2DL5B (killer cell immunoglobulin like receptor, two Ig domains and long cytoplasmic tail 5B)
- KIR2DP1 (killer cell immunoglobulin like receptor, two Ig domains pseudogene 1)
- KIR2DS1 (killer cell immunoglobulin like receptor, two Ig domains and short cytoplasmic tail 1)
- KIR2DS2 (killer cell immunoglobulin like receptor, two Ig domains and short cytoplasmic tail 2)
- KIR2DS3 (killer cell immunoglobulin like receptor, two Ig domains and short cytoplasmic tail 3)
- KIR2DS4 (killer cell immunoglobulin like receptor, two Ig domains and short cytoplasmic tail 4 (gene/pseudogene))
- KIR2DS5 (killer cell immunoglobulin like receptor, two Ig domains and short cytoplasmic tail 5)
- KIR3DL1 (killer cell immunoglobulin like receptor, three Ig domains and long cytoplasmic tail 1)
- KIR3DL2 (killer cell immunoglobulin like receptor, three Ig domains and long cytoplasmic tail 2)
- KIR3DL3 (killer cell immunoglobulin like receptor, three Ig domains and long cytoplasmic tail 3)
- KIR3DP1 (killer cell immunoglobulin like receptor, three Ig domains pseudogene 1)
- KIR3DS1 (killer cell immunoglobulin like receptor, three Ig domains and short cytoplasmic tail 1)
- KRT18 (keratin 18)
- LALBA (lactalbumin alpha)
- LAMC1 (laminin subunit gamma 1)
- LIMS1 (LIM zinc finger domain containing 1)
- LRG1 (leucine rich alpha-2-glycoprotein 1)
- MAPK11 (mitogen-activated protein kinase 11)
- MEF2A (myocyte enhancer factor 2A)
- MKNK2 (MAPK interacting serine/threonine kinase 2)
- MLLT3 (MLLT3 super elongation complex subunit)
- MSH2 (mutS homolog 2)
- NPAS2 (neuronal PAS domain protein 2)
- OLR1 (oxidized low density lipoprotein receptor 1)
- P2RY10 (P2Y receptor family member 10)
- PAK1 (p21 (RAC1) activated kinase 1)
- PCMTD1 (protein-L-isoaspartate (D-aspartate) O-methyltransferase domain containing 1)
- PFKFB1 (6-phosphofructo-2-kinase/fructose-2,6-biphosphatase 1)
- PNMT (phenylethanolamine N-methyltransferase)
- PPP1R16B (protein phosphatase 1 regulatory subunit 16B)
- PRKCQ (protein kinase C theta)
- PROM1 (prominin 1)
- PSAP (prosaposin)
- PTMS (parathymosin)
- PXMP2 (peroxisomal membrane protein 2)
- RAPH1 (Ras association (RalGDS/AF-6) and pleckstrin homology domains 1)
- RASSF4 (Ras association domain family member 4)
- RDM1 (RAD52 motif containing 1)
- RNASE6 (ribonuclease A family member 6)
- SCHIP1 (schwannomin interacting protein 1)
- SEC14L2 (SEC14 like lipid binding 2)
- SGPP2 (sphingosine-1-phosphate phosphatase 2)
- SH2D1A (SH2 domain containing 1A)
- SH2D5 (SH2 domain containing 5)
- SIGLEC6 (sialic acid binding Ig like lectin 6)
- SLC4A1 (solute carrier family 4 member 1 (Diego blood group))
- SNCA (synuclein alpha)
- SOX4 (SRY-box transcription factor 4)
- ST3GAL5 (ST3 beta-galactoside alpha-2,3-sialyltransferase 5)
- ST6GAL1 (ST6 beta-galactoside alpha-2,6-sialyltransferase 1)
- STRIP2 (striatin interacting protein 2)
- TBL1X (transducin beta like 1 X-linked)
- TBL1Y (transducin beta like 1 Y-linked)
- TENT5C (terminal nucleotidyltransferase 5C)
- TLR4 (toll like receptor 4)
- TOPBP1 (DNA topoisomerase II binding protein 1)
- TPPP3 (tubulin polymerization promoting protein family member 3)
- TTC7A (tetratricopeptide repeat domain 7A)
- TULP1 (TUB like protein 1)
- VTI1A (vesicle transport through interaction with t-SNAREs 1A)
- XK (X-linked Kx blood group antigen, Kell and VPS13A binding protein)
- YIPF6 (Yip1 domain family member 6)

Study: PMC5550424
